Gene list: PMC6547541-13059 2019 1713 MOESM2 ESM.xlsx-Betw UP-Unnamed 35
Species: Homo sapiens
Database: Enrichr library Rummagene signatures
Study: PMC6547541
Set type: gene sets mined from supplementary tables of open-access papers
Resource: https://rummagene.com/

Labelled up (30):
HAX1, LDB2, MRPL14, PAPPA, PHB2, PRDM1, PSMB5, PSMC2, PSME1, RAB26, RHCG, RORB, RPL11, RPL4, RPS14, RPS21, RPS6KA5, SERPINE2, SLC7A7, SLIT3, SNAI2, SSBP3, TAF9, TNFSF13, TRAPPC5,
TRIM6, USP2, VEGFB, YBX1, ZNF385A
